Arp2/3 complex binding
Bos taurus, Gene Ontology annotations

Binding to an Arp2/3 complex, a protein complex that contains two actin-related proteins, Arp2 and Arp3, and five novel proteins (ARPC1-5).

Identifier: GO:0071933
Parent terms: is a protein-containing complex binding
Aspect: molecular function
Evidence codes: IBA biological aspect of ancestor; IEA electronic annotation; IPI physical interaction; ISS sequence or structural similarity

Genes annotated directly (7):
- GMFB (glia maturation factor beta): enables, IEA; IBA
- GMFG (glia maturation factor gamma): enables, IEA; IBA
- JMY (junction mediating and regulatory protein, p53 cofactor): enables, IBA
- PICK1 (protein interacting with PRKCA 1): enables, ISS
- WASF1 (WASP family member 1): enables, IPI with ARPC3 (occurs in oocyte) PMID:15581863; IBA
- WASF2 (WASP family member 2): enables, IBA
- WASF3 (WASP family member 3): enables, IBA

Genes annotated directly: enables, IEA (5):
- AVIL (advillin)
- CORO1B (coronin 1B)
- DNAI3 (dynein axonemal intermediate chain 3)
- IQGAP2 (IQ motif containing GTPase activating protein 2)
- WHAMM (WASP homolog associated with actin, golgi membranes and microtubules)
